# TG(18:2(9Z,12Z)/18:3(6Z,9Z,12Z)/o-18:0)

Organism: Homo sapiens
Source: Harmonizome dataset HMDB Metabolites of Enzymes
Set type: metabolite
Association: protein-metabolite associations by manual literature curation
Measurement: association by literature curation

Genes (34):
APOA1, APOA4, APOA5, APOB, APOC3, APOE, CD36, CEL, CES1, CETP, CPT1A, CPT1B, CPT2, DGAT1, DGAT2, LIPA, LIPC, LIPE, LIPF, LIPG, LPL, MGLL, MOGAT1, MOGAT2, MOGAT3,
MTTP, P4HB, PLB1, PNLIP, PNLIPRP1, PNLIPRP2, PNPLA3, PNPLA4, SLC27A1

Link: http://www.hmdb.ca/metabolites/HMDB52650
